Oral aversion
Homo sapiens, Human Phenotype Ontology gene annotations

Reluctance or refusal of a child to be breastfed or eat, manifested as gagging, vomiting, turning head away from food, or avoidance of sensation in or around the mouth (i.e. toothbrushing or face-washing).

Identifier: HP:0012523
Parent terms: is a Abnormal eating behavior

Genes with this phenotype in their diseases (17):
- SMARCE1 (SWI/SNF related BAF chromatin remodeling complex subunit E1): Coffin-Siris syndrome (ORPHA:1465, occasional)
- SOX4 (SRY-box transcription factor 4): Coffin-Siris syndrome (ORPHA:1465, occasional)
- ARID2 (AT-rich interaction domain 2): Coffin-Siris syndrome (ORPHA:1465, occasional)
- MEIS2 (Meis homeobox 2): cardiac malformation, cleft lip/palate, microcephaly, and digital anomalies (OMIM:600987, 1/1)
- ARID1A (AT-rich interaction domain 1A): Coffin-Siris syndrome (ORPHA:1465, occasional)
- SMARCA4 (SWI/SNF related BAF chromatin remodeling complex subunit ATPase 4): Coffin-Siris syndrome (ORPHA:1465, occasional)
- CRELD1 (CRELD disulfide isomerase 1): Jeffries-Lakhani neurodevelopmental syndrome (OMIM:620771, 1/18)
- SOX11 (SRY-box transcription factor 11): Coffin-Siris syndrome (ORPHA:1465, occasional)
- ARID1B (AT-rich interaction domain 1B): Coffin-Siris syndrome (ORPHA:1465, occasional)
- GRB10 (growth factor receptor bound protein 10): Silver-Russell syndrome due to maternal uniparental disomy of chromosome 7 (ORPHA:96182, occasional)
- DPF2 (double PHD fingers 2): Coffin-Siris syndrome (ORPHA:1465, occasional)
- SMARCB1 (SWI/SNF related BAF chromatin remodeling complex subunit B1): Coffin-Siris syndrome (ORPHA:1465, occasional)
- SLC7A7 (solute carrier family 7 member 7): Lysinuric protein intolerance (ORPHA:470, frequent)
- SMARCC2 (SWI/SNF related BAF chromatin remodeling complex subunit C2): Coffin-Siris syndrome (ORPHA:1465, occasional)
- SMARCD1 (SWI/SNF related BAF chromatin remodeling complex subunit D1): Coffin-Siris syndrome (ORPHA:1465, occasional)
- PACS1 (phosphofurin acidic cluster sorting protein 1): Schuurs-Hoeijmakers syndrome (ORPHA:329224, frequent)
- ACAT1 (acetyl-CoA acetyltransferase 1): Beta-ketothiolase deficiency (ORPHA:134, occasional)
